Abnormal Gland Morphology MP:0002163
Mus musculus, Enrichr library MGI Mammalian Phenotype Level 4 2024

Set type: genes associated with a phenotype
Resource: http://www.informatics.jax.org/

Genes (10):
Kiss1 Fas Scg5 Gal E2f1 Hoxa1 Cdkn1c Cftr Gsx1 Tfcp2l1
